Gene set: COL1A1
Species: Homo sapiens
Database: Harmonizome dataset Pathway Commons Protein-Protein Interactions
Description: collagen, type I, alpha 1. This gene encodes the pro-alpha1 chains of type I collagen whose triple helix comprises two alpha1 chains and one alpha2 chain. Type I is a fibril-forming collagen found in most connective tissues and is abundant in bone, cornea, dermis and tendon. Mutations in this gene are associated with osteogenesis imperfecta types I-IV, Ehlers-Danlos syndrome type VIIA, Ehlers-Danlos syndrome Classical type, Caffey Disease and idiopathic osteoporosis. Reciprocal translocations between chromosomes 17 and 22, where this gene and the gene for platelet-derived growth factor beta are located, are associated with a particular type of skin tumor called dermatofibrosarcoma protuberans, resulting from unregulated expression of the growth factor. Two transcripts, resulting from the use of alternate polyadenylation signals, have been identified for this gene. [provided by R. Dalgleish, Feb 2008] (NCBI Entrez Gene Database, 1277)
Link: http://www.ncbi.nlm.nih.gov/gene/1277
Set type: interacting protein
Association: protein-protein associations from low-throughput or high-throughput protein-protein interaction data
Measurement: association by data aggregation

Genes (256):
RPS27, HTRA1, FLYWCH1, CHAF1A, TERF2, THBS1, PLOD2, RNPC3, RPL38, CUL2, SNAP29, RCBTB1, PDCD7, P3H1, GIPC1, NID2, PPIL1, COL7A1, TIA1, PDGFA, LENG1, TF, CAD, RAB10, MARCKS,
GNL3L, YIPF1, CYLD, H1-3, PRPF31, SEC16A, TLE3, RAB23, ACTG1, SNRPA, SSRP1, BCL7C, ARL1, TMPRSS6, POLR2A, SMARCA5, HOXA9, SNRPE, PCOLCE2, CPSF6, MYL12A, DES, RBFOX2, SSBP1, ACTR1A,
ITGA2, PLS3, ABL1, PRC1, MYL6, SNRNP35, PRELP, PPIB, ARCN1, PXN, NUP50, WDCP, PTBP3, CD44, FLOT2, SACK1D, TMED10, LUM, DDX17, HOXB9, SNX3, MATN2, ANXA2, LSM14A, RPRD1A,
CTPS1, ZNF768, UBC, TUBB, FN1, FYN, IGFBP3, MAZ, MARK2, AP3B1, COA5, DDX41, RNH1, ACHE, FGF7, CDK2, ATP13A2, PAK1, PLOD1, NACA, SKA3, VAT1, HSPA1B, HEY1, LSM2,
DNAJA2, CD93, XPO5, NCOR1, FIP1L1, RAB1A, MMP2, RABAC1, RPLP0, RPS11, UPF1, SRP19, C1orf35, RPS4X, ITGAV, DAB2, SEPTIN9, ADAMTS14, TFCP2, RER1, HIKESHI, ADAMTS2, DCN, TUBA1C, PRMT1,
BARD1, HOXC8, HSP90AA1, RPL30, MED30, FIS1, TGFBI, RPL11, RAE1, PCOLCE, ASH2L, ZMAT5, TRIM33, BMP1, WDR41, ALYREF, SERPINE1, RPS14, BGN, COL1A2, RBM14, CFL1, ASF1A, COL5A1, ANAPC10,
HOXC9, ESS2, BACH1, COLGALT2, NID1, IPO5, PDGFB, LDHB, SMARCB1, GFAP, ITGA5, RPS28, COX5B, TXN, MED8, CCDC59, GATAD2A, TNPO2, YKT6, NEFM, SEC24B, RAB8B, LOX, CEP55, RAN,
DNAJC9, PKD1, SRI, MAP7D2, TP53, PLOD3, DDR2, TLL2, MMP9, DLAT, CSE1L, P4HB, IER3IP1, GTSE1, MYH10, ELAVL1, COCH, RBMX, MAG, PKLR, CRTAP, TNPO1, P3H2, MSX1, TIMM44,
KLF16, CELF2, TAF15, HMMR, CNOT12, UPF2, CAMSAP3, P3H3, XPO1, SPARC, RPS19BP1, MKI67, MZT2B, MSANTD4, RPS7, TOPBP1, BCAS2, GCN1, TRIP11, VWF, CDC23, HNRNPA1, PDCD6, RAC3, BET1,
PRPF19, ITGB1, TARDBP, RPL35A, THOC2, CLASP1, WDR48, DYNLL2, TMPO, CAPN1, BRCA1, HMGB1, COLGALT1, TNRC6C, RPS10, DAZAP1, ZNF16, CDC42, DHX15, TLL1, NUP155, RBM39, CD36, GSTP1, PABPN1,
ANXA1, C12orf57, TUBA1A, SF3B5, ARL8B, ADAMTS3
